# NuA4 histone acetyltransferase complex

Organism: Bos taurus
Source: Gene Ontology annotations
Aspect: cellular component
Evidence codes: IBA biological aspect of ancestor; IEA electronic annotation; ISS sequence or structural similarity

A complex having histone acetylase activity on chromatin, as well as ATPase, DNA helicase and structural DNA binding activities. The complex is thought to be involved in double-strand DNA break repair. Subunits of the human complex include HTATIP/TIP60, TRRAP, RUVBL1, BUVBL2, beta-actin and BAF53/ACTL6A. In yeast, the complex has 13 subunits, including the catalytic subunit Esa1 (homologous to human Tip60).

Genes annotated directly (6):
- ACTB (actin beta): part of, ISS; IBA; IEA
- EPC2 (enhancer of polycomb homolog 2): part of, IEA; IBA
- ING3 (inhibitor of growth family member 3): part of, IBA; IEA
- MEAF6 (MYST/Esa1 associated factor 6): part of, ISS; IBA
- MRGBP (MRG domain binding protein): part of, IBA; IEA
- RUVBL2 (RuvB like AAA ATPase 2): part of, IEA; ISS

Genes annotated directly: part of, IEA (9):
MBTD1 KAT5 DMAP1 VPS72 ACTL6A EP400 YEATS4 RUVBL1 EPC1

Genes annotated directly: part of, IBA (5):
ACTBL2, ACTL8, ACTG1, ACTL6B, KAT8

Identifier: GO:0035267
Synonyms: TIP60 histone acetylase complex; TIP60 histone acetyltransferase complex
Parent terms: is a H4/H2A histone acetyltransferase complex
